Organism: Drosophila melanogaster
Source: FlyBase phenotype annotations (phenotypic class, or the anatomical structure affected)

Genes whose perturbation gives this phenotype (194):
- Dnaaf5: Dnaaf5<212> (germ-line clone) PMID:12930750; Dnaaf5<63-500> (germ-line clone) PMID:12930750
- sip: sip<1> PMID:11973305; sip<2> PMID:11973305; sip<3> PMID:11973305
- Pka-C1: Pka-C1<G9> PMID:8391504; Pka-C1<C4> PMID:8391504; Pka-C1<H2> (germline clone) PMID:16291786; 7 more
- rin: rin<3> PMID:24069162
- vas: vas<PH165> PMID:9521895
- qua: qua<1>; qua<1> PMID:8091503; qua<unspecified> PMID:10572041; 1 more
- pea: pea<c89> (cell non-autonomous, germline clone) PMID:24244416; pea<c89> (germline clone) PMID:24244416
- ago: ago<4> (germline clone) PMID:12737805; ago<1> (germline clone) PMID:12737805; ago<1> (germ-line clone) PMID:12737805; 1 more
- glissade: glissade<unspecified> (germline clone) PMID:12874138
- arm: arm<4> PMID:8269848; arm<1> (germline clone) PMID:9425166; arm<3> PMID:8698810; 4 more
- elg1: elg1<MI08386> PMID:27198229; elg1<3R7> (germline clone) PMID:24531791
- lin-28: lin-28<dF30> (increased number) PMID:24963666
- mr: mr<5> PMID:9342047; mr<2> PMID:9342047; mr<1> PMID:12169670
- EcR: EcR<A483T> (conditional ts) PMID:10757764
- PpV: PpV<X9> (germline clone, oogenesis stage S10) PMID:31484673; PpV<X9> (germline clone, oogenesis stage S9) PMID:31484673
- RpS5b: RpS5b<CRISPR> (oogenesis stage S8) PMID:34495316; RpS5b<CRISPR> (oogenesis stage S7) PMID:34495316
- spoon: spoon<1> PMID:15188438; spoon<1> (germline clone) PMID:17492752
- Delta (delta): Delta<RF> (heat sensitive) PMID:8462854
- aurB: aurB<1689> PMID:23948252
- Ras85D: Ras85D<05703> PMID:8978043
- CycG: CycG<CreD> (oogenesis, oogenesis) PMID:26963612
- chico: chico<1> PMID:15890189
- noi: noi<22> PMID:9528755; noi<1> PMID:9528755; noi<2> PMID:9528755
- park: park<1> PMID:19638420; park<P21> PMID:20869429
- Atg1: Atg1<Δ3D> (germline clone, oogenesis stage S14) PMID:19557011; Atg1<Δ3D> (germline clone, oogenesis stage S14) PMID:20713604
- dor: dor<4> (oogenesis stage S14) PMID:19557011
- CG12104 (uncharacterized protein): Tox4<null> PMID:40347473
- abs: abs<14B> (heat sensitive) PMID:10607561
- Rbp9: Rbp9<P2567> PMID:10082516; Rbp9<P2398> PMID:10082516
- c(3)G: c(3)G<68> PMID:15545646
- CG44249: miso<null> PMID:40169226
- aPKC: aPKC<k06403> (germline clone) PMID:11734648
- LIMK1: LIMK1<agn-ts3> (heat sensitive) PMID:10471713
- Rap1: Rap1<rvB1> PMID:9927420
- ecd: ecd<2> (germline clone) PMID:15128659; ecd<1>
- slmb (supernumerary limbs): slmb<unspecified> (germline clone) PMID:12874138; slmb<unspecified> (somatic clone, increased number) PMID:15857915
- Pi3K59F: Pi3K59F<Δm22> (germline clone, oogenesis stage S14) PMID:20713604
- Dp: Dp<hs.PD> PMID:12464435; Dp<a2> (germ-line clone) PMID:10887081; Dp<49Fk-1> (germ-line clone) PMID:10887081; 4 more
- Ets97D: Ets97D<613> PMID:8247539; Ets97D<tne-1> PMID:8247539
- mdy: mdy<QX25> PMID:11973306; mdy<RF48> PMID:11973306
- hts: hts<W532X> PMID:17215303; hts<1>; hts<ΔG> PMID:17215303
- cathD: cathD<1> (oogenesis stage S14) PMID:19557011; cathD<21> (oogenesis stage S14) PMID:19557011; cathD<6> (oogenesis stage S14) PMID:19557011; 1 more
- ncn: ncn<unspecified>
- chb: chb<6> PMID:12538517
- Fs(2)1: Fs(2)1<1> PMID:3135684
- Mcm6: Mcm6<K1214> (oogenesis stage S10) PMID:31818869
- mip120: mip120<LL07629> (germline clone) PMID:28522430
- Orc4: Orc4<Y162C> (oogenesis stage S10) PMID:31818869
- Atg13: Atg13<Δ81> (germline clone, oogenesis stage S14) PMID:20713604
- Tbcb: Tbcb<1> (somatic clone) PMID:22855530
- spno: spno<rev6> PMID:28306120; spno<A42> PMID:28306120
- Ykt6: Ykt6<C> (germline clone) PMID:34856414
- SCAR: SCAR<Δ37> (germline clone) PMID:11854309
- CG12942: dumpless1<CRISPR> PMID:41057363; dumpless1<ΔZAD> PMID:41057363
- E2f1: E2f1<i2> PMID:12464435
- kst (karst): kst<unspecified> PMID:10477760
- psq: psq<j13B6> PMID:8306882; psq<02403> PMID:8306882; psq<X1-36> (maternal effect) PMID:8306882; 1 more
- CG15570 (uncharacterized protein): CG15570<MI06763> PMID:32690584
- Nup154: Nup154<tlp2> PMID:9732281; Nup154<tlp1> PMID:9732281
- Cdc42: Cdc42<3> (germ-line clone, maternal effect) PMID:10772800; Cdc42<N17.hs> PMID:8636236
- Myc (Myc): Myc<P0> PMID:14993190; Myc<2> (germline clone) PMID:14724122; Myc<2> (germ-line clone) PMID:14724122
- PCNA: PCNA<2735> (ectopic) PMID:10747065; PCNA<B1> (ectopic) PMID:10747065
- CG14545: bbn<N-HA> PMID:40215271
- ct: ct<C145> (somatic clone) PMID:9342058; ct<hs.PB> PMID:9342058; ct<C145> PMID:10471713
- N: N<l1N-ts1> (heat sensitive) PMID:16223477
- Lint-1: Lint-1<1> (increased number, heat sensitive) PMID:29511022
- Mettl3: Mettl3<c1> (increased number) PMID:21873203
- Nop60B: Nop60B<1> PMID:10087258
- lncRNA:flam: piRNA:flam<py+P> PMID:17277359
- Vps13: Vps13<null> PMID:32994170; Vps13<c03628> PMID:32994170
- spn-A: spn-A<2> PMID:9362456; spn-A<3> PMID:9362456
- Lam: Lam<a7> (germline clone) PMID:11533666; Lam<04643> (germline clone) PMID:11533666
- Atg9: Atg9<B5> (germline clone) PMID:31740789; Atg9<B5> PMID:31740789
- Slbp: Slbp<Δ30> PMID:33408246; Slbp<ARA> PMID:33408246; Slbp<10> PMID:33408246
- baz: baz<unspecified> (germline clone) PMID:11734648
- dic: dic<1> PMID:28305104
- RhoL: RhoL<V20.hs> PMID:8636236; RhoL<N25.hs> PMID:8636236
- teg (tegamino): teg<1>
- mus301: mus301<094> PMID:9362456
- sqd: sqd<j4B4> (germline clone) PMID:16291786; sqd<1> PMID:15056611; sqd<ix77> PMID:15056611
- Septin2 (Septin 2): Septin2<2> PMID:24433211; Septin2<1> PMID:24433211
- BEAF-32: BEAF-32<AB-KO> (increased number) PMID:17435231
- fu: fu<52> PMID:16516445
- Syx13: Syx13<ff16> PMID:11732848
- Dyro: Dyro<Δ6> PMID:40891079
- otu: otu<14> PMID:7587594; otu<14> PMID:9344535; otu<5> PMID:9344535; 10 more
- Fs(2)Ugr: Fs(2)Ugr<1> PMID:2503422
- upSET: upSET<e00365> PMID:23177352
- jagn: jagn<Q21X> (germline clone) PMID:17389229
- spin: spin<EP822> PMID:11340170; spin<1> PMID:11340170; spin<1> (germline clone, oogenesis stage S14) PMID:19557011; 3 more
- RpS3A: RpS3A<a.hs> (heat sensitive) PMID:9393444
- hfp: hfp<9> PMID:11879639; hfp<13> PMID:11879639
- DNaseII: DNaseII<lo> (oogenesis stage S14) PMID:19557011; DNaseII<lo> (germline clone, oogenesis stage S14) PMID:19557011; DNaseII<lo> (conditional) PMID:19557011
- egl (egalitarian): egl<1> (ectopic) PMID:10679010; egl<1> (increased number) PMID:11731477
- soft-boiled: soft-boiled<6-57> (ectopic, germline clone) PMID:12930750
- CycE: CycE<01672> PMID:8843202; CycE<hs.PR> PMID:12737805; CycE<01672> PMID:12588841; 3 more
- dup (double parked): dup<PA77> PMID:10898791; dup<hsp70.Tag:MYC> PMID:19056894; dup<a1> PMID:10898791
- sds22: sds22<PB1173> (somatic clone) PMID:19228425
- Src64B (Src oncogene at 64B): Src64B<Δ17> PMID:15979065; Src64B<ko> PMID:16775001; Src64B<Δ17> PMID:9655810; 7 more
- Mcm10: Mcm10<Scim19> PMID:20498296
- Pten: Pten<dj189> (germ-line clone) PMID:15743877; Pten<dj189> (germline clone) PMID:15743877
- sosie: sosie<f00514> PMID:23213377
- Doa: Doa<12-44> (germ-line clone) PMID:12930750
- Pxt: Pxt<f01000> PMID:36875757; Pxt<EY03052> (oogenesis, oogenesis) PMID:25808493; Pxt<EY03052> PMID:36875757; 1 more
- bru1: bru1<QB> PMID:11309853
- bip: bip<653>
- drpr: drpr<Δ5> PMID:29295819
- p53: p53<A2.3> PMID:35023826; p53<B41.5> PMID:35023826; p53<5A-1-4> PMID:35023826
- egh: egh<27> (germline clone) PMID:9012507; egh<cm> PMID:9533964; egh<25> PMID:9012507; 4 more
- fs(3)83Ba: fs(3)83Ba<A33.1M3> PMID:2517254
- cup: cup<16> PMID:9118812; cup<04506> PMID:9118812; cup<28> PMID:9118812; 10 more
- kay (kayak): kay<2> (somatic clone) PMID:11472834; kay<S135103> (somatic clone) PMID:11472834
- Drep1 (DNA fragmentation factor-related protein 1): Drep1<P> (oogenesis stage S14) PMID:19557011; Drep1<P> (conditional) PMID:19557011
- alpha-Spec: α-Spec<rg41> (germline clone) PMID:9012516
- sqh (spaghetti squash): sqh<1> (germline clone) PMID:33658367; sqh<1> (germline clone) PMID:7601006; sqh<A21.Tag:FLAG> (germline clone) PMID:9927594; 3 more
- Hsf: Hsf<1> PMID:9171358
- par-1: par-1<W3> (germline clone, increased number) PMID:11245586
- Apc2: Apc2<N175K> PMID:11862214
- Eato: Eato<MI14571> PMID:29295819; Eato<f02254> PMID:29295819
- Rbfox1: Rbfox1<CC00511> PMID:20724451; Rbfox1<f02600> PMID:20724451
- Su(var)3-9: Su(var)3-9<ptn> PMID:11238407
- Atx2: Atx2<X1> (germline clone) PMID:12524342; Atx2<06490> (germline clone) PMID:12524342; Atx2<06490> (germ-line clone) PMID:12524342
- puc: puc<A251.1F3> (maternal effect, somatic clone) PMID:11311164
- Rok: Rok<2> (germline clone) PMID:16887114
- fs(1)127: fs(1)127<127> PMID:11156616
- twin: twin<GS12209> PMID:17050620; twin<GS8115> PMID:17050620; twin<GS8115> (increased number) PMID:17050620; 1 more
- pum: pum<01688> PMID:10471709; pum<04277> PMID:10471709
- glob1 (globin 1): glob1<KG06649> (germline clone) PMID:27503269; glob1<KG06649> PMID:27503269
- tral: tral<KG08052> (germline clone) PMID:19217894
- fs(1)140: fs(1)140<140> PMID:11156616
- Sec5 (Secretory 5): Sec5<E13> (germ-line clone) PMID:14681190; Sec5<E10> (germ-line clone) PMID:14681190
- dnc: Pde4<221b> (increased number) PMID:11156616; Pde4<225> (increased number) PMID:11156616; Pde4<dnc-2> PMID:11319866; 4 more
- nclb: nclb<2> (oogenesis stage S5) PMID:21752937; nclb<1> (oogenesis stage S5) PMID:21752937; nclb<2> (oogenesis stage S5, somatic clone) PMID:21752937
- 14-3-3epsilon: 14-3-3ε<j2B10> (ectopic, germline clone) PMID:12431373; 14-3-3ε<j2B10> (ectopic) PMID:12431373
- fs(1)260: fs(1)260<260> (increased number) PMID:11156616
- fs(1)164: fs(1)164<164> PMID:11156616
- ppan: ppan<j6B6> PMID:10359593
- CG18190: EB-SUN<KO> PMID:39475714
- sktl: sktl<Δ15> PMID:9832529
- Cul5: Cul5<EY21463> PMID:21869472
- sdv: sdv<unspecified> (germline clone) PMID:12874138
- cher: cher<2> PMID:9093858; cher<sko> PMID:10477759; cher<1> PMID:9093858; 2 more
- Mbs: Mbs<03802> (germline clone) PMID:20542024
- enc: enc<KK7> PMID:8565840; enc<XX1> PMID:8565840; enc<BB129> PMID:8565840; 12 more
- iPLA2-VIA: iPLA2-VIA<Δ23> PMID:34506510
- spn-D: spn-D<2> PMID:9362456
- GatA: GatA<50> (germ-line clone) PMID:12930750; GatA<112> (germ-line clone) PMID:12930750
- cic: cic<7> (germline clone) PMID:35881788
- Moe: Moe<X5> PMID:12360288
- Gprk2: Gprk2<06936> (germline clone) PMID:12535651; Gprk2<06936> PMID:11319866; Gprk2<06936> PMID:12535651; 1 more
- fs(1)513 (fs(1)513): fs(1)513<1>
- Cul2: Cul2<EY09124> PMID:21869472
- sn: sn<77> PMID:11156616; sn<28> (oogenesis stage S10) PMID:19592575; sn<28> PMID:22564415; 7 more
- eff: eff<8> PMID:8843202
- shot: shot<3> (ectopic, germline clone) PMID:14738730
- spn-B: spn-B<1> PMID:9362456
- Pgd: Pgd<n11> (germ-line clone) PMID:2499512
- mei-P26: mei-P26<fs1> PMID:10924472; mei-P26<1> PMID:10924472; mei-P26<mfs1> PMID:18528333
- grap88D: grap88D<1>
- zpg: zpg<unspecified> PMID:14660550
- ovo: ovo<D1rv23> PMID:10525184; ovo<D1rv22> PMID:10525184
- snRNA:U1:82Eb (small nuclear RNA U1 at 82Eb): snRNA:U1:82Eb<KG00155> PMID:24244416
- Lsd-2: Lsd2<1> PMID:14550535
- Msp300: Msp300<sz75> (maternal effect, germ-line clone) PMID:16337624
- Arp3 (Actin-related protein 3): Arp3<EP3640> (germ-line clone) PMID:11854308; Arp3<EP3640> (germline clone) PMID:11854308
- kol: kol<4A2-13> (germline clone) PMID:12874138
- Ppcs: Ppcs<1> PMID:18759961; Ppcs<1>
- els: els<unspecified> (germline clone) PMID:12874138
- Pkn: Pkn<2T> (germline clone) PMID:25131196; Pkn<06736> (germline clone) PMID:25131196; Pkn<1T> (germline clone) PMID:25131196
- l(2)61E5: l(2)61E5<61E5> PMID:10101121
- E(z): E(z)<12> PMID:2341036; E(z)<28> (maternal effect, heat sensitive) PMID:2341036
- Pi4KIIIalpha: Pi4KIIIα<Δ123> (germline clone) PMID:24413170
- chic: chic<neo> PMID:1339308; chic<09951> PMID:1339308; chic<2> PMID:1783295; 13 more
- fs(1)100: fs(1)100<100> (increased number) PMID:11156616
- me31B: me31B<Δ2> (germ-line clone) PMID:11546740; me31B<Δ1> (germ-line clone) PMID:11546740
- Fmr1: Fmr1<3> (increased number) PMID:19306863; Fmr1<3> PMID:19306863
- Acf: Acf<1> PMID:26851213
- l(3)mbt: l(3)mbt<GM76> (somatic clone, increased number) PMID:29511022
- nesd: nesd<EY08338> PMID:21187330
- pita: pita<08859> (germ-line clone) PMID:14704173; pita<1> (germ-line clone) PMID:14704173; pita<08859> (germline clone) PMID:14704173; 2 more
- Arpc1: Arpc1<Q25st> (germ-line clone) PMID:11854308; Arpc1<R337st> (germline clone) PMID:11854308; Arpc1<W108R> (germline clone) PMID:11854309; 2 more
- mio: mio<1> PMID:14973288; mio<2> PMID:14973288
- l(1)2Cc: l(1)2Cc<2> (germline clone) PMID:2499512
- Pka-R2: Pka-R2<EP2162> (ectopic) PMID:10781603; Pka-R2<EP2162> PMID:10781603
- fs(1)221a: fs(1)221a<221a> PMID:11156616
- l(2)gl: l(2)gl<F311> (heat sensitive) PMID:10410900; l(2)gl<F311> (conditional ts) PMID:10410900
- kel: kel<ΔNORF1.otu.Tag:MYC> PMID:9265647; kel<DE1> PMID:15979065; kel<DE1> PMID:9463354; 2 more
- lola: lola<ORE120> (germline clone) PMID:17336958; lola<00642> (germline clone) PMID:17336958; lola<629> (germline clone) PMID:17336958; 2 more
- vnc: vnc<2>; vnc<14> PMID:20882681; vnc<14>
- CG32022: CG32022<13P2> (germline clone) PMID:24531791
- shg: shg<1> (germline clone) PMID:9425166
- PAPLA1: PAPLA1<1> PMID:28422159
- vret: vret<39> PMID:21831924; vret<46> PMID:21831924; vret<Δ1> PMID:21863019; 1 more
- S: S<Kojak> PMID:10068471

Further genes annotated to more specific terms (8):
- Pcyt1 (Phosphocholine cytidylyltransferase 1)
- CycA (Cyclin A)
- Nup98-96 (Nucleoporin 98-96kD)
- Khc (Kinesin heavy chain)
- bam (bag of marbles)
- Btk (Bruton tyrosine kinase)
- CSN5 (COP9 signalosome subunit 5)
- Lis-1 (Lissencephaly-1)

Phenotype: nurse cell
One of a group of 15 germ cells that lie anterior to the oocyte within the egg chamber. Their cytoplasm is contiguous with the oocyte via ring canals.
Identifier: FBbt:00004878
Synonyms: trophocyte
Parent terms: is a female germline cell; part of egg chamber
Child terms with annotated genes: nurse cell spectrosome (5); nurse cell fusome (14)
